positive regulation of nervous system development (GO:0051962)
Caenorhabditis elegans, WormEnrichr library GO Biological Process GeneRIF

Set type: genes linked to the term through PubMed papers that mention both

Genes (13):
- dapk-1 (Death-associated protein kinase dapk-1;non-specific serine/threonine protein kinase)
- ins-18 (INSulin related)
- itsn-1 (Intersectin-1;SH3 domain-containing protein)
- pah-1 (Phenylalanine-4-hydroxylase)
- pinn-1 (Peptidyl-prolyl cis-trans isomerase)
- pros-1 (Homeobox protein prospero homolog 1)
- syd-1 (Rho GTPase-activating protein syd-1)
- syd-2 (Liprin-alpha)
- sydn-1 (Synaptic defective enhancer 1)
- tom-1 (Lethal giant larvae homologue 2 domain-containing protein;V-SNARE coiled-coil homology domain-containing protein)
- unc-10 (Rab-3-interacting molecule unc-10)
- unc-13 (Phorbol ester/diacylglycerol-binding protein unc-13;Protein kinase C)
- unc-18 (Acetylcholine regulator unc-18)
